Organism: Homo sapiens
Source: MSigDB 2026.2.Hs, GO molecular function

Members (127):
- SLC6A19 (solute carrier family 6 member 19)
- SLC18A2 (solute carrier family 18 member A2)
- SLC16A3 (solute carrier family 16 member 3)
- SLC13A5 (solute carrier family 13 member 5)
- SLC5A2 (solute carrier family 5 member 2)
- CTNS (cystinosin, lysosomal cystine transporter)
- SLC1A3 (solute carrier family 1 member 3)
- SLC15A1 (solute carrier family 15 member 1)
- MFSD2B (MFSD2 lysolipid transporter B, sphingolipid)
- SLC38A1 (solute carrier family 38 member 1)
- SLC29A1 (solute carrier family 29 member 1 (Augustine blood group))
- SLC13A3 (solute carrier family 13 member 3)
- SLC45A1 (solute carrier family 45 member 1)
- SLC45A2 (solute carrier family 45 member 2)
- SLC34A3 (solute carrier family 34 member 3)
- SLC4A5 (solute carrier family 4 member 5)
- SLC28A1 (solute carrier family 28 member 1)
- SLC20A2 (solute carrier family 20 member 2)
- SLC26A11 (solute carrier family 26 member 11)
- SLC12A9 (solute carrier family 12 member 9)
- SLC12A3 (solute carrier family 12 member 3)
- SLC10A5 (solute carrier family 10 member 5)
- SLC46A1 (solute carrier family 46 member 1)
- SLC25A18 (solute carrier family 25 member 18)
- SLC16A1 (solute carrier family 16 member 1)
- SLC39A8 (solute carrier family 39 member 8)
- SLC15A4 (solute carrier family 15 member 4)
- SLC12A8 (solute carrier family 12 member 8)
- SLC20A1 (solute carrier family 20 member 1)
- SLC5A9 (solute carrier family 5 member 9)
- SLC17A5 (solute carrier family 17 member 5)
- SLC4A10 (solute carrier family 4 member 10)
- SLC12A2 (solute carrier family 12 member 2)
- SLC10A2 (solute carrier family 10 member 2)
- SLC12A7 (solute carrier family 12 member 7)
- SLC17A7 (solute carrier family 17 member 7)
- SLC5A8 (solute carrier family 5 member 8)
- SLC39A4 (solute carrier family 39 member 4)
- SLC5A12 (solute carrier family 5 member 12)
- SLC39A10 (solute carrier family 39 member 10)
- SLC12A4 (solute carrier family 12 member 4)
- SLC2A13 (solute carrier family 2 member 13)
- SLC6A8 (solute carrier family 6 member 8)
- SLC6A13 (solute carrier family 6 member 13)
- SLC12A5 (solute carrier family 12 member 5)
- SLC6A15 (solute carrier family 6 member 15)
- SLC17A1 (solute carrier family 17 member 1)
- SLC1A4 (solute carrier family 1 member 4)
- SLC6A20 (solute carrier family 6 member 20)
- SLC45A3 (solute carrier family 45 member 3)
- SLC5A5 (solute carrier family 5 member 5)
- SLC1A6 (solute carrier family 1 member 6)
- SLC18A1 (solute carrier family 18 member A1)
- SLC39A5 (solute carrier family 39 member 5)
- SLC16A7 (solute carrier family 16 member 7)
- SLC6A12 (solute carrier family 6 member 12)
- SLC6A18 (solute carrier family 6 member 18)
- SLC13A4 (solute carrier family 13 member 4)
- SLC6A3 (solute carrier family 6 member 3)
- SLC15A3 (solute carrier family 15 member 3)
- SLC25A3 (solute carrier family 25 member 3)
- SLC6A14 (solute carrier family 6 member 14)
- SLC5A6 (solute carrier family 5 member 6)
- SLC36A1 (solute carrier family 36 member 1)
- SLC46A2 (solute carrier family 46 member 2)
- SLC6A9 (solute carrier family 6 member 9)
- SLC5A3 (solute carrier family 5 member 3)
- SLC2A9 (solute carrier family 2 member 9)
- SLC5A7 (solute carrier family 5 member 7)
- SLC28A2 (solute carrier family 28 member 2)
- SLC4A8 (solute carrier family 4 member 8)
- SLC6A5 (solute carrier family 6 member 5)
- SLC1A2 (solute carrier family 1 member 2)
- SLC45A4 (solute carrier family 45 member 4)
- SLC17A2 (solute carrier family 17 member 2)
- SLC60A2 (solute carrier family 60 member 2)
- SLC38A3 (solute carrier family 38 member 3)
- SLC17A6 (solute carrier family 17 member 6)
- SLC15A2 (solute carrier family 15 member 2)
- SLC1A7 (solute carrier family 1 member 7)
- SLC38A4 (solute carrier family 38 member 4)
- SLC28A3 (solute carrier family 28 member 3)
- SLC5A1 (solute carrier family 5 member 1)
- SPNS1 (SPNS lysolipid transporter 1, lysophospholipid)
- SLC10A3 (solute carrier family 10 member 3)
- SLC23A1 (solute carrier family 23 member 1)
- SLC1A1 (solute carrier family 1 member 1)
- SLC6A7 (solute carrier family 6 member 7)
- SLC6A11 (solute carrier family 6 member 11)
- SLC22A1 (solute carrier family 22 member 1)
- SLC6A17 (solute carrier family 6 member 17)
- MFSD12 (major facilitator superfamily domain containing 12)
- SLC23A2 (solute carrier family 23 member 2)
- SLC36A3 (solute carrier family 36 member 3)
- SLC2A10 (solute carrier family 2 member 10)
- SLC12A1 (solute carrier family 12 member 1)
- SLC6A2 (solute carrier family 6 member 2)
- SLC13A2 (solute carrier family 13 member 2)
- SLC12A6 (solute carrier family 12 member 6)
- SLC17A3 (solute carrier family 17 member 3)
- SLC6A6 (solute carrier family 6 member 6)
- SLC13A1 (solute carrier family 13 member 1)
- SLC36A2 (solute carrier family 36 member 2)
- SLC11A2 (solute carrier family 11 member 2)
- SLC34A2 (solute carrier family 34 member 2)
- SLC25A22 (solute carrier family 25 member 22)
- SLC6A16 (solute carrier family 6 member 16)
- SLC6A4 (solute carrier family 6 member 4)
- SLC39A12 (solute carrier family 39 member 12)
- SLC4A4 (solute carrier family 4 member 4)
- SLC38A2 (solute carrier family 38 member 2)
- SLC4A7 (solute carrier family 4 member 7)
- SLC5A11 (solute carrier family 5 member 11)
- SLC32A1 (solute carrier family 32 member 1)
- SLC10A6 (solute carrier family 10 member 6)
- SLC6A1 (solute carrier family 6 member 1)
- SLC10A1 (solute carrier family 10 member 1)
- SLC34A1 (solute carrier family 34 member 1)
- SLC17A8 (solute carrier family 17 member 8)
- SLC38A7 (solute carrier family 38 member 7)
- SLC5A10 (solute carrier family 5 member 10)
- SLC4A9 (solute carrier family 4 member 9)
- SLC17A4 (solute carrier family 17 member 4)
- MFSD2A (MFSD2 lysolipid transporter A, lysophospholipid)
- SLC39A6 (solute carrier family 39 member 6)
- SLC39A14 (solute carrier family 39 member 14)
- SLC1A5 (solute carrier family 1 member 5)

Set: GOMF_SYMPORTER_ACTIVITY
symporter activity
Exact source: GO:0015293
